microRNA set: thyroid hormone transport (GO:0070327)
Species: Mus musculus
Database: miEAA, GO Annotations indirect mature

microRNAs (28):
mmu-miR-1195, mmu-miR-1199-5p, mmu-miR-136-5p, mmu-miR-19b-3p, mmu-miR-1b-5p, mmu-miR-297b-3p, mmu-miR-298-5p, mmu-miR-3089-5p, mmu-miR-30e-5p, mmu-miR-329-3p, mmu-miR-362-3p, mmu-miR-363-5p, mmu-miR-425-5p, mmu-miR-466a-3p, mmu-miR-466b-3p, mmu-miR-466c-3p, mmu-miR-466d-3p, mmu-miR-466e-3p, mmu-miR-466f-3p, mmu-miR-466i-3p, mmu-miR-466m-3p, mmu-miR-466o-3p, mmu-miR-466p-3p, mmu-miR-467g, mmu-miR-694,
mmu-miR-706, mmu-miR-709, mmu-miR-876-5p
